Organism: Mus musculus
Source: miEAA, miRWalk GO mature

microRNAs (3):
- mmu-miR-26a-5p
- mmu-miR-30e-5p
- mmu-miR-425-5p

microRNA set: GO0007094 mitotic cell cycle spindle assembly checkpoint
